Gene set: digestive gland
Species: Homo sapiens
Database: Harmonizome dataset TISSUES Curated Tissue Protein Expression Evidence Scores
Description: A gland, such as the liver or pancreas, that secretes into the alimentary canal substances necessary for digestion. (BRENDA Tissue and Enzyme Source Ontology, BTO_0000345)
Set type: tissue
Association: protein-tissue associations by integrating evidence from manual literature curation
Measurement: association by literature curation

Genes (2167):
A1CF, A2M, AAAS, AADAC, AARS1, AASDH, AASS, ABAT, ABCA1, ABCA10, ABCA5, ABCA6, ABCA8, ABCA9, ABCB4, ABCB6, ABCC11, ABCC12, ABCC13, ABCC3, ABCC5, ABCC6, ABCC8, ABCD1, ABCD2,
ABCD3, ABCF1, ABCG2, ABCG5, ABCG8, ABHD10, ABHD12, ABHD14A, ABHD2, ABHD6, ABI1, ABI3BP, ABLIM3, ACAA1, ACAA2, ACACA, ACACB, ACADM, ACADS, ACADSB, ACADVL, ACBD4, ACBD5, ACE, ACE2,
ACIN1, ACLY, ACOT12, ACOX1, ACOX2, ACOX3, ACP2, ACP6, ACSL1, ACSL3, ACSL5, ACSM2B, ACSM3, ACSS3, ACTB, ACTBL2, ACTR2, ACVR1B, ADA2, ADAM10, ADAM8, ADAMTS13, ADAMTS20, ADAMTS5, ADGRA3,
ADGRE5, ADGRG6, ADGRL2, ADGRL4, ADH1A, ADH1B, ADH4, ADH5, ADH6, ADHFE1, ADI1, ADIRF, ADK, ADM, ADPRS, ADRA1A, ADRM1, ADSS2, AEBP1, AFAP1L2, AFM, AGA, AGK, AGL, AGPAT3,
AGPS, AGRN, AGT, AGTR1, AGTR2, AGTRAP, AGXT, AHCTF1, AHNAK, AHR, AHRR, AHSG, AIDA, AIFM3, AIMP1, AIMP2, AJUBA, AK2, AK3, AK5, AKR1A1, AKR1B10, AKR1C1, AKR1C2, AKR1C3,
AKR1C4, AKR1D1, AKR7A2, AKR7A3, ALAD, ALAS1, ALAS2, ALB, ALCAM, ALDH1A1, ALDH1A3, ALDH2, ALDH3A1, ALDH3A2, ALDH4A1, ALDH5A1, ALDH6A1, ALDH7A1, ALDH8A1, ALDH9A1, ALDOA, ALG14, ALKBH1, ALKBH5, ALPL,
ALS2CL, AMACR, AMBP, AMDHD1, AMY2A, AMY2B, ANAPC5, ANG, ANGPTL3, ANGPTL4, ANGPTL6, ANKRD11, ANKRD49, ANKS4B, ANLN, ANO6, ANP32B, ANPEP, ANXA7, ANXA8, ANXA8L1, ANXA9, AOAH, AOC3, AOX1,
AP1AR, AP1G2, AP1M1, AP3B1, AP3D1, AP3S1, AP5M1, APCS, APEH, API5, APLF, APLP2, APMAP, APOA2, APOA5, APOB, APOBEC2, APOBEC3D, APOBEC3F, APOBEC3G, APOC1, APOC3, APOC4, APOD, APOF,
APOH, APOL1, APOL2, APOL3, APOL4, APOM, APP, APRT, AQP12A, AQP9, ARAP1, ARFIP1, ARG1, ARHGAP1, ARHGAP26, ARHGAP27, ARHGAP33, ARHGAP4, ARHGAP8, ARHGEF19, ARHGEF26, ARHGEF28, ARID2, ARL17A, ARL17B,
ARL4A, ARMC10, ARMCX3, ARPC1A, ARPC2, ARPC4, ARRB2, ARSA, ARSB, ARSD, ARSL, ART5, ASAH1, ASAP3, ASB11, ASB15, ASGR1, ASGR2, ASL, ASMTL, ASNSD1, ASPG, ASPH, ASPHD1, ASPN,
ATAD2, ATF5, ATF6, ATG4B, ATG4D, ATG5, ATIC, ATL3, ATMIN, ATOX1, ATP11C, ATP13A1, ATP1A3, ATP1B1, ATP1B2, ATP4B, ATP5F1C, ATP5F1D, ATP5IF1, ATP5MC1, ATP5MC2, ATP5MC3, ATP5MJ, ATP5PD, ATP5PF,
ATP6AP1, ATP6AP2, ATP6V0A1, ATP7B, ATP8B1, ATP9A, ATPAF1, ATRN, AURKAIP1, AURKB, AVPR1A, AZGP1, AZI2, AZU1, B3GAT3, B3GNT6, B4GALT1, B4GALT7, BAAT, BACE1, BAG1, BAHCC1, BAHD1, BBOX1, BCAP31,
BCAS3, BCAS4, BCHE, BCKDHA, BCL2A1, BCL2L10, BCL2L14, BCL6, BCL7A, BCL7B, BCL7C, BCLAF1, BCO2, BCOR, BECN1, BFAR, BGN, BHMT, BHMT2, BICD2, BIRC2, BIRC3, BLOC1S2, BLVRA, BLVRB,
BLZF1, BMP1, BNIP3L, BOLA3, BOP1, BRAF, BRF2, BRWD1, BSG, BST1, BST2, BTD, BTG2, BYSL, BZW1, C11orf68, C19orf33, C1QA, C1QB, C1R, C1RL, C1S, C2, C2CD2, C2CD2L,
C3, C3P1, C4A, C4B, C4BPA, C4BPB, C5orf15, C6orf120, C8A, C8B, C8G, C8orf44, C9, C9orf78, CA1, CA11, CA13, CA5A, CA5B, CAAP1, CACFD1, CACNA1D, CACNA2D1, CACYBP, CAD,
CADM1, CADPS2, CALD1, CALML5, CALR, CALU, CAMK1D, CAMK2B, CAMK2D, CANT1, CANX, CAPN1, CAPN2, CAPN5, CAPNS1, CAPZA2, CARD10, CASK, CASZ1, CAT, CAV2, CBFA2T3, CBLC, CBS, CBX1,
CBX3, CCAR1, CCDC107, CCDC167, CCDC40, CCDC47, CCDC91, CCDC92, CCK, CCKBR, CCL14, CCL15, CCL16, CCL19, CCL2, CCL20, CCL21, CCL22, CCL23, CCL3L1, CCN2, CCNDBP1, CCNH, CCNO, CCP110,
CCPG1, CCR6, CCRL2, CCT3, CCT7, CCT8, CD109, CD14, CD163, CD163L1, CD180, CD1D, CD2, CD247, CD274, CD276, CD2BP2, CD302, CD36, CD38, CD4, CD44, CD46, CD47, CD48,
CD5, CD55, CD5L, CD63, CD68, CD69, CD7, CD72, CD74, CD82, CDA, CDADC1, CDC20, CDC23, CDC42, CDC42EP1, CDC42EP2, CDC42EP5, CDC7, CDCA7, CDH1, CDH13, CDH2, CDK11A, CDO1,
CDS2, CEACAM1, CEACAM5, CEACAM6, CEACAM7, CECR2, CEL, CELA2A, CELA3A, CELA3B, CEP290, CEP63, CEP85, CEPT1, CERS2, CERS6, CES1, CES2, CES3, CETP, CFAP410, CFB, CFH, CFHR1, CFHR2,
CFHR3, CFHR4, CFHR5, CFI, CHAC1, CHCHD10, CHD1L, CHD7, CHD8, CHGA, CHID1, CHP2, CHST3, CHSY3, CHTOP, CIAPIN1, CIB1, CIDEB, CINP, CIRSR, CITED2, CKAP4, CKM, CLDN10, CLDN14,
CLDND1, CLEC1B, CLEC2D, CLEC4G, CLEC4M, CLINT1, CLNS1A, CLPS, CLPTM1, CLPTM1L, CLRN3, CLTC, CLU, CMA1, CMC1, CMPK1, CMTM3, CMTM4, CMTM5, CMYA5, CNIH1, CNIH2, CNOT8, CNPY3, COA4,
COA5, COA8, COIL, COL12A1, COL14A1, COL17A1, COL3A1, COL4A2, COL5A3, COL6A1, COL6A2, COL6A3, COL6A6, COLGALT1, COP1, COPS4, COPS5, COPS7A, COQ2, COQ6, CORO7, COX4I1, COX5A, COX5B, COX6A1,
COX7A2, COX8A, COXFA4, CP, CPA1, CPA2, CPA4, CPB1, CPB2, CPD, CPM, CPN1, CPN2, CPNE2, CPQ, CPS1, CPSF1, CPSF3, CPT1A, CPT2, CPVL, CRACR2B, CRB3, CREB3, CREG1,
CRELD2, CRHBP, CRLF3, CRLS1, CRP, CRTC3, CRYBG1, CRYL1, CRYZ, CSDE1, CSF1, CSGALNACT2, CSMD3, CSNK2B, CSTF3, CTAG2, CTBP2, CTBS, CTDSP2, CTDSPL, CTH, CTNNA1, CTNNA3, CTNNAL1, CTNNB1,
CTRB1, CTRB2, CTRC, CTRL, CTSA, CTSB, CTSC, CTSD, CTSF, CTSH, CTSL, CTSS, CTSW, CTSZ, CUL4B, CUX1, CWC15, CWC22, CXADR, CXCL11, CXCL12, CXCL14, CXCL6, CXCR6, CYB561A3,
CYB561D1, CYB561D2, CYB5A, CYB5B, CYB5R3, CYBB, CYFIP1, CYP1A2, CYP27A1, CYP2A6, CYP2B6, CYP2C18, CYP2C19, CYP2C8, CYP2C9, CYP2D6, CYP2E1, CYP2J2, CYP2R1, CYP39A1, CYP3A4, CYP3A43, CYP3A5, CYP3A7, CYP4A11,
CYP4A22, CYP4F11, CYP4F12, CYP4F2, CYP4F3, CYP4X1, CYP51A1, CYP7A1, CYP7B1, CYP8B1, CYSLTR1, CYSRT1, CYTH4, DCAF11, DCAF12, DCAF7, DCAKD, DCN, DCP1A, DCT, DCXR, DDAH1, DDR1, DDT, DDTL,
DDX1, DDX24, DDX31, DDX3X, DDX42, DDX47, DDX52, DEAF1, DECR1, DEF8, DEFA1, DEFA1B, DEFA3, DEK, DENND2A, DEPDC1B, DERL2, DFFB, DGAT2, DGCR6, DGCR8, DGKD, DGKG, DHCR7, DHRS1,
DHRS2, DHRS4, DHRS9, DHX16, DHX33, DIO1, DKC1, DLAT, DLC1, DLD, DLG1, DMRTC1, DMRTC1B, DMTN, DNAAF3, DNAAF5, DNAH10, DNAJA3, DNAJB11, DNAJB12, DNAJB4, DNAJB6, DNAJC1, DNALI1, DNASE1,
DNASE1L3, DNASE2, DNM1L, DNPH1, DNTTIP2, DOCK2, DOCK5, DOK4, DOLK, DPEP1, DPH2, DPM2, DPP4, DPP7, DPP8, DPYD, DPYS, DPYSL2, DRAM1, DSG2, DTD1, DTL, DUOX2, DUS1L, DUS3L,
DUSP19, DUSP21, DUSP22, DUSP6, DYNC2H1, DYNLRB1, DYNLRB2, DYRK1B, DZIP3, E2F1, EBI3, EBP, EBPL, ECE1, ECH1, ECHDC1, ECHS1, ECI1, ECI2, ECSIT, EDA, EDAR, EDEM3, EDF1, EDN1,
EEF1A1, EEF1B2, EEF1D, EEF1G, EFNA1, EGFL6, EGFR, EHD2, EHD4, EHHADH, EIF1B, EIF2AK1, EIF2AK3, EIF2B3, EIF3A, EIF3C, EIF3CL, EIF3D, EIF3E, EIF3F, EIF3H, EIF3J, EIF3M, EIF5B, ELAC2,
ELANE, ELMO1, ELMOD2, ELMOD3, ELOVL5, ELP2, ELP6, EMC1, EMC10, EMILIN1, EMILIN2, EML2, EMP1, EMSY, ENG, ENGASE, ENPEP, ENPP1, ENPP7, ENSA, ENTPD1, ENTPD4, ENTPD5, ENTPD8, ENTREP3,
EPAS1, EPB41L1, EPCAM, EPDR1, EPHA2, EPHB4, EPHX1, EPHX2, EPOR, ERAP1, ERFE, ERGIC1, ERGIC2, ERGIC3, ERLIN1, ERMAP, ERMP1, ERO1A, ERP27, ERP29, ERP44, ESAM, ESRP1, ESRP2, ESYT1,
ETFB, ETFDH, ETHE1, ETNK2, ETV7, EVA1A, EVA1B, EVI2A, EVL, EXOC3L4, EZH2, F10, F11, F11R, F13A1, F13B, F2, F2RL1, F7, F8A1, F8A2, F8A3, F9, FA2H, FAAH,
FABP3, FADS1, FAF1, FAH, FAHD1, FAM114A2, FAM156A, FAM171A1, FAM20C, FAM234A, FAM241B, FAM3A, FARP1, FARS2, FAS, FAT1, FBH1, FBLN2, FBN1, FBN2, FBP1, FBXO11, FBXO2, FBXO27, FBXO45,
FBXO7, FBXW4, FCGBP, FCGR1A, FCN2, FCN3, FDFT1, FDPS, FERMT1, FETUB, FEZ1, FGA, FGB, FGF1, FGF2, FGFBP1, FGFBP2, FGFR1, FGG, FGL1, FGL2, FH, FIGNL1, FILIP1L, FIP1L1,
FIS1, FITM1, FKBP10, FKBP11, FKBP15, FKBP8, FKBP9, FLAD1, FLOT2, FLRT2, FMO1, FMO3, FMO4, FMO5, FMOD, FMR1, FN1, FNBP1, FNBP1L, FNDC5, FOCAD, FOLH1, FOLH1B, FOLR2, FOLR3,
FOS, FOXA2, FOXA3, FOXL2, FOXM1, FOXRED2, FRA10AC1, FRZB, FST, FTCD, FTH1, FTL, FUCA1, FUCA2, FUT3, FUT5, FXYD2, FXYD5, G2E3, G3BP1, G6PC1, G6PC2, GAA, GABARAPL2, GABPB1,
GAD1, GAD2, GALNS, GAMT, GAPDH, GAS1, GATD3, GBA1, GBA2, GBE1, GBGT1, GBP7, GC, GCC1, GCDH, GCG, GCGR, GCH1, GCHFR, GCK, GCKR, GCLC, GCLM, GCM1, GCN1,
GDF2, GDI2, GFER, GFPT1, GFRA2, GFRA3, GGCX, GGPS1, GGT1, GGT2P, GGT5, GHR, GHRHR, GIPR, GIT1, GJA4, GJB1, GJB5, GJC3, GK, GLA, GLB1, GLCE, GLE1, GLP1R,
GLRX, GLRX3, GLS2, GLT8D1, GLTPD2, GLUD1, GLUL, GLYATL1, GLYCTK, GNA11, GNA12, GNA14, GNAI3, GNAL, GNAS, GNB1, GNB2, GNE, GNG5, GNMT, GNPTAB, GNS, GOLGA2, GOLGA3, GOLGA8A,
GOLM1, GOPC, GORAB, GOT1, GP2, GP9, GPAM, GPBAR1, GPBP1L1, GPD1, GPER1, GPLD1, GPN1, GPN3, GPNMB, GPR137, GPR142, GPR15, GPR160, GPR171, GPR180, GPR35, GPR55, GPRC5C, GPT,
GPX2, GPX3, GPX4, GREM1, GRHPR, GRINA, GRN, GRTP1, GSDMB, GSK3A, GSK3B, GSN, GSTA1, GSTA2, GSTA4, GSTK1, GSTM1, GSTO1, GSTO2, GSTT1, GSTT2, GSTT2B, GTF2H1, GTF2H2C, GTF2H5,
GTF3C3, GTSE1, GUSB, GXYLT1, GYG2, GYPC, GYS2, GZF1, GZMA, GZMB, GZMH, GZMK, GZMM, H1-5, H2AC4, H2AC8, H2BC12, H2BC17, H2BC18, H2BC21, H6PD, HABP2, HACD3, HACL2, HADH,
HADHB, HAGH, HAL, HAMP, HAO1, HARBI1, HAVCR1, HAVCR2, HAX1, HBG1, HBG2, HBM, HBP1, HBQ1, HBS1L, HBZ, HCAR2, HCFC1, HCST, HDAC1, HDAC10, HDDC2, HDGF, HEATR6, HEBP1,
HELQ, HEMGN, HERC1, HEXA, HEXB, HGD, HGF, HGFAC, HGSNAT, HIBADH, HIF1A, HIF3A, HINT2, HIP1R, HIPK2, HIVEP1, HJV, HK3, HLA-A, HLA-B, HLA-DPA1, HLA-DRA, HLA-DRB1, HLA-DRB5, HLA-E,
HLCS, HLF, HM13, HMBOX1, HMG20B, HMGA1, HMGA2, HMGCL, HMGCS2, HMGN1, HNF1A, HNF1B, HNF4A, HNMT, HNRNPA1, HNRNPA2B1, HNRNPC, HNRNPD, HNRNPL, HOMER1, HOXB7, HP, HPCAL1, HPD, HPGD,
HPN, HPSE, HPX, HRG, HRH2, HS3ST3A1, HS3ST3B1, HSD11B1, HSD17B11, HSD17B12, HSD17B13, HSD17B4, HSD17B6, HSP90AA1, HSP90AB1, HSP90B1, HSPA1A, HSPA1B, HSPA9, HSPB1, HSPD1, HSPG2, HTATIP2, HTATSF1, HUS1B,
HYAL1, HYI, HYOU1, IAPP, IARS1, IARS2, ICA1, ICAM1, ICAM3, IDI1, IDS, IDUA, IFI27L2, IFIT5, IFNAR1, IFNW1, IFT46, IFT88, IGF1, IGF2, IGF2BP2, IGF2BP3, IGF2R, IGFALS, IGFBP1,
IGFBP2, IGFBP3, IGFBP6, IGHA1, IGHA2, IGHG1, IGHG2, IGHG3, IGHG4, IGHM, IGHMBP2, IGSF1, IGSF8, IKBIP, IL13RA1, IL18, IL1R1, IL1RAP, IL1RAPL2, IL1RN, IL22RA1, IL2RG, IL32, IL4I1, IL6ST,
IL7, ILF2, ILF3, IMMT, INF2, ING3, INHBC, INHBE, INO80D, INS, INSR, INTS3, IQGAP1, IQGAP2, IRF1, ISCA1, ISL1, ISYNA1, ITFG1, ITGA1, ITGA11, ITGA2, ITGA2B, ITGA5, ITGA6,
ITGA7, ITGA9, ITGAM, ITGAV, ITGAX, ITGB1, ITGB2, ITGB3, ITGB4, ITGB6, ITIH1, ITIH2, ITIH3, ITIH4, ITM2A, ITPR1, ITPRIPL1, ITPRIPL2, ITSN1, ITSN2, IWS1, JCHAIN, JPT2, JUNB, KARS1,
KAT2A, KAT2B, KAT5, KCNA5, KCNJ5, KCNJ6, KCNK10, KCNK16, KCNK17, KCNK6, KCNMB1, KCNN4, KCNQ1, KCTD18, KDM4C, KIAA0319L, KIF16B, KIF1A, KIF21A, KIF4A, KIFC2, KIRREL1, KLB, KLF11, KLF13,
KLF16, KLF3, KLF6, KLHDC2, KLHL21, KLHL22, KLHL7, KLK1, KLKB1, KLRC2, KNG1, KPNA1, KPNA2, KPNA3, KPNA4, KRABD4, KRAS, KRT13, KRT14, KRT15, KRT18, KRT19, KRT5, KRT6A, KRT7,
KRT8, KYNU, L1CAM, LAGE3, LAIR1, LAMA1, LAMA2, LAMA4, LAMA5, LAMB1, LAMB2, LAMC1, LAMP1, LAMP2, LAMTOR3, LAMTOR5, LAP3, LARP7, LASP1, LBP, LBR, LCN2, LDLR, LEAP2, LECT2,
LEFTY1, LEMD2, LEO1, LEPR, LGALS1, LGALS3BP, LGALS9C, LGMN, LGR4, LGTN, LIG3, LILRA2, LILRA4, LILRB5, LIMA1, LIMK2, LIMS1, LIPA, LIPC, LIPH, LIPT1, LITAF, LMAN1, LMAN2L, LMBR1,
LMF1, LMO7, LONRF1, LPAL2, LPGAT1, LRAT, LRPAP1, LRPPRC, LRRC17, LRRC32, LRRC37B, LRRC41, LRRC47, LRRC59, LRRC8A, LRTM1, LSM14A, LSM3, LSM4, LSR, LSS, LTBP3, LTBR, LTF, LUM,
LUZP1, LY86, LY96, LYNX1, LYPD1, LYRM4, LYST, LYVE1, M6PR, MACROH2A1, MAD1L1, MAD2L1, MAD2L1P1, MAGEC2, MAGED1, MAL2, MAN1B1, MAN2A1, MAN2B1, MAN2B2, MANEA, MAOA, MAP1B, MAP1LC3B, MAP2,
MAP3K11, MAP3K4, MAP3K8, MAP4, MAP4K1, MAP7, MAP7D2, MAPK12, MAPK13, MAPK14, MAPK3, MAPK7, MAPK8IP1, MAPK8IP2, MAPKAPK5, MARCHF4, MARCHF6, MARCHF7, MARCO, MARK3, MARS1, MASP1, MASP2, MAT1A, MAT2B,
MATR3, MAZ, MB21D2, MBL2, MCAM, MCEE, MCF2L2, MCM10, MCM3, MCM8, MCOLN1, MCTP2, MDC1, MDP1, ME1, MECOM, MED12L, MED15, MED20, MED21, MEF2A, MEG3, MET, METAP2, METTL3,
METTL8, MFAP1, MFAP4, MFAP5, MFF, MFGE8, MFN2, MFSD2A, MGAT4A, MGAT5, MGST1, MIA3, MICAL3, MICB, MICOS13, MIF, MIOS, MIPEP, MKS1, MMP19, MMP23B, MMP25, MMP28, MMRN1, MMUT,
MNDA, MNT, MOCOS, MOCS2, MORF4L2, MOSPD3, MPG, MPHOSPH8, MPO, MPP3, MPST, MPV17, MPZL1, MPZL2, MRAS, MRC2, MRGPRD, MRPL10, MRPL14, MRPL35, MRPL43, MRPL49, MRPL50, MRPL52, MRPS12,
MRPS22, MRTFA, MS4A6A, MS4A6E, MSL3, MSLN, MSN, MSR1, MSRB3, MST1, MST1L, MSTO1, MSX1, MSX2, MT1A, MT1E, MT1F, MT1G, MT1H, MT1X, MT2A, MTCH1, MTDH, MTF1, MTFP1,
MTFR1, MTG1, MTHFD1, MTHFD2, MTHFR, MTHFS, MTIF2, MTMR10, MTMR9, MTR, MTTP, MTUS2, MUC1, MUC17, MUC4, MVB12A, MVD, MVK, MXRA8, MYB, MYBPC1, MYD88, MYH10, MYH11, MYH9,
MYL1, MYL4, MYL7, MYLK, MYO18A, MYO1C, MYO5C, MYO7A, MYO9B, MYORG, MYOT, MYSM1, MZT2A, NAA16, NAA20, NAA38, NAA80, NAAA, NAGA, NAGLU, NAGS, NAIF1, NAIP, NANS, NAP1L4,
NAPSA, NARS1, NASP, NAT1, NAT2, NAXD, NAXE, NBAS, NBPF1, NBPF12, NCEH1, NCOR2, NCSTN, NDUFA1, NDUFA3, NDUFA9, NDUFAF5, NDUFAF7, NDUFB1, NDUFS1, NECAB3, NECTIN4, NEK10, NEK6, NEK7,
NELFA, NELFE, NES, NEU1, NEXN, NFATC2IP, NFE2, NFE2L2, NFIL3, NFKBIB, NFS1, NID2, NIN, NIPA2, NKRF, NKX2-3, NKX2-5, NKX6-1, NLGN4Y, NME6, NMRK2, NMT2, NNMT, NOB1, NOC3L,
NOL9, NOLC1, NOMO1, NOP10, NOP14, NOS2, NOTCH2NLA, NOTUM, NPAS1, NPC1, NPC1L1, NPC2, NPDC1, NPEPL1, NPEPPS, NPIPB3, NPLOC4, NPM1, NPPB, NPTN, NPY1R, NQO1, NQO2, NR0B2, NR1H3,
NR1I2, NR1I3, NR2F2, NR2F6, NR5A1, NR5A2, NRCAM, NRF1, NRG4, NRP1, NSMCE1, NSUN5, NT5C3B, NT5E, NTN1, NTN4, NTRK1, NUCKS1, NUDT16, NUDT2, NUGGC, NUMB, NUP107, NUP210, NUP50,
NUP62, NUP98, NUPR1, NUSAP1, NXN, OAS1, OAS3, OAT, OCLN, OGDH, OGFOD2, OGFR, OGN, OGT, OIT3, OLA1, OLFML1, OMA1, ORC3, ORM1, ORM2, ORMDL2, OSBP, OSBPL5, OSBPL7,
OSGIN1, OSR1, OSTF1, OTC, OXA1L, OXSR1, P2RX4, P2RY4, P3H1, P3H4, P4HA1, P4HB, PADI2, PADI4, PAF1, PAFAH1B1, PAFAH1B2, PAFAH1B3, PAH, PAK4, PAOX, PAPLN, PAPSS2, PARD3, PARL,
PARP11, PARP15, PARP8, PAX4, PAXBP1, PBLD, PBXIP1, PC, PCBD1, PCCA, PCCB, PCDH1, PCED1B, PCGF5, PCIF1, PCK1, PCK2, PCM1, PCSK2, PCSK6, PCYOX1, PDAP1, PDCD5, PDE3A, PDE8A,
PDGFB, PDHA1, PDHX, PDIA2, PDIA3, PDIA6, PDK1, PDK2, PDK3, PDLIM1, PDX1, PDZRN4, PEBP1, PECR, PEG3, PEMT, PEPD, PERP, PEX11A, PEX11B, PEX11G, PEX13, PEX19, PEX2, PEX3,
PEX5, PEX5L, PFDN2, PFDN6, PFKFB1, PFKL, PFKP, PFN1, PGAM1, PGBD1, PGC, PGK1, PGLYRP2, PGRMC1, PGRMC2, PGS1, PHACTR4, PHF20, PHKA2, PHKG2, PHLDA1, PHYKPL, PIBF1, PID1, PIGK,
PIGR, PIGT, PIK3AP1, PIK3C2G, PIK3CG, PILRA, PIM3, PINX1, PITPNC1, PITX1, PJA2, PKLR, PKM, PLA2G15, PLA2G1B, PLA2G2A, PLA2G2D, PLA2G4C, PLA2G6, PLAAT3, PLBD1, PLBD2, PLCD3, PLCE1, PLCH2,
PLD3, PLEKHB2, PLEKHG2, PLEKHG3, PLEKHG5, PLEKHH3, PLEKHO1, PLG, PLGLB1, PLGLB2, PLN, PLOD2, PLOD3, PLPP5, PLSCR4, PLTP, PLXDC2, PLXNA2, PLXNB1, PLXNB2, PLXND1, PM20D1, PMM1, PMM2, PMVK,
PNCK, PNISR, PNLIP, PNLIPRP1, PNPLA7, PNPO, PODN, PODXL, POFUT1, POFUT4, POGLUT3, POLR1B, POLR2A, POLRMT, POMT1, PON1, PON2, PON3, POR, POSTN, POTEI, POU3F2, POU5F1B, PPARA, PPARGC1A,
PPAT, PPID, PPIH, PPM1B, PPM1K, PPME1, PPP1CA, PPP1CB, PPP1R12A, PPP1R13L, PPP1R14A, PPP1R15B, PPP1R18, PPP1R3B, PPP1R7, PPP2CA, PPP2CB, PPP3CA, PPT1, PPY, PRAP1, PRCP, PRDX3, PRDX5, PRDX6,
PRELP, PRF1, PRG2, PRG4, PRKAA1, PRKAB2, PRKAG1, PRKAG2, PRKAR1A, PRKAR2A, PRKAR2B, PRKCD, PRKD2, PRMT5, PROC, PROCR, PROM1, PROS1, PROZ, PRPF3, PRPS1, PRPSAP1, PRR12, PRRC1, PRRC2B,
PRSS22, PRSS3, PRSS36, PRSS53, PRTFDC1, PSAP, PSD3, PSG11, PSG4, PSG6, PSG7, PSG9, PSIP1, PSMA3, PSMA4, PSMB4, PSMB9, PSMC4, PSMC5, PSMD1, PSMD10, PSMD11, PSMD13, PSMD2, PSMD3,
PSMD4, PSMD9, PSME2, PTAFR, PTBP1, PTDSS2, PTER, PTGDS, PTGER1, PTGES, PTGES3, PTGFR, PTGFRN, PTGIR, PTHLH, PTK7, PTOV1, PTP4A1, PTPA, PTPN13, PTPN18, PTPN23, PTPN9, PTPRC, PTPRJ,
PTPRK, PTPRN, PTPRN2, PTPRS, PTPRU, PTPRZ1, PTS, PTTG1, PUDP, PURA, PURB, PUS3, PVR, PVRIG, PXDN, PXMP4, PXYLP1, PYCARD, PYGL, PYROXD1, PZP, QARS, QPCT, RAB11A, RAB14,
RAB1B, RAB24, RAB25, RAB34, RAB39B, RAB6A, RAB7A, RABEP2, RAC1, RAD17, RAD23A, RAF1, RALGPS1, RAMP2, RANBP2, RARB, RARS1, RASA4, RASD1, RBBP4, RBBP6, RBM10, RBM14, RBM15, RBM17,
RBM26, RBM33, RBM39, RBM4, RBP4, RBP5, RBP7, RC3H2, RCN1, RCN3, RDH11, RDH16, RDX, REEP6, REG1A, REG1B, REG3A, REG3G, RELL1, RELN, REN, REPS1, RESP18, RETREG2, RETSAT,
REXO1L1P, RFC1, RFESD, RFLNB, RGN, RGS18, RGS5, RHAG, RIDA, RLIG1, SINHCAF, SLC66A1, SLC71A2, TENT2, TMEM268, TMT1A, VPS35L
